Transcription factor: ZNF197 (zinc finger protein 197)
Species: Homo sapiens
Database: ChEA3 tissue library, ovary
Content: genes co-expressed with the factor in samples of this tissue

Co-expressed genes (300):
CEP85L, ZNF780A, FBXW11P1, ZNF347, ZNF540, SNHG28, AIPL1, CLPX, FEM1C, PPP1R27, AC092881.1, SNX19P2, GIN1, ZNF558, RP11-390M11.1, FBXO15, KLHDC10, SUCLG2P2, RBBP5, ANKRD13C, RPL13P4, CYP7B1, AC008746.5, MYCT1, OLIG1,
PDE4DIPP4, ERCC4, KIFAP3, CTD-2540L5.9, GLRA3, TM4SF20, PABPC1L2B, ZNF807P, ADAM21P1, ZNF286A, NPAT, ZNF595, CFAP46, ZCCHC4, ZNF546, MED18, RBMXL1, AC004893.10, PAIP1P1, WDSUB1, DOCK11P1, TBC1D32, CHEK1, DPH3P2, LRIG2,
PPP1R21, TRIM13, RPS27AP2, GPRASP3, DHX9P1, RP11-293A21.2, EEF1A1P3, RPL23AP36, NANOGNBP3, SWAP70, USP6NL, SETP4, RP11-388M20.7, OR52X1P, USP16, KLHL20, KRT2, FKBP14, CTD-3035D6.1, LNX2, MYL10, ATXN1, AC003002.6, ZNF577, ZNF33B,
DDX31, GTF2IRD2B, GS1-44D20.1, TPST1, RP5-827C21.1, KLF3, RP11-416N13.1, SERINC4, FAN1, SNX18P3, RPS8P3, RPS20P24, NPIPA5, FBXL4, ZBTB35, RP11-506B6.7, FANCE, KAT2A, PTGES3P1, NPIPA8, RP11-211N8.3, BRWD1P3, OR7E41P, RP11-1267H10.2, ZNF326,
RP11-274J7.3, NPM1P26, TTC29, RP4-575N6.2, KRT18P8, SEC14L5, P2RX3, AGGF1, SPATA17, AC098817.5, FIG4, DPF3, AC115617.2, ACBD3, BCLAF3, PA2G4P2, AC098824.6, OR8K4P, RP11-549B18.3, GAB3, TRNT1, DTWD2, FEM1AP4, SDHCP4, RP5-1059H15.1,
TUBGCP5, FTH1P23, TAPT1, Z95114.7, CCDC91, ARHGAP42P2, CDK2AP2P2, CTD-2014B16.2, ZNF473, AC018865.5, IGKV1-8, ZNF724, VDAC2P1, RNF8, KHDRBS3, ZBTB14, FDPSP7, LGALS7, HMGB3P2, RP11-43P8.2, GUCY2GP, GOLGA6L10, CH17-472G23.4, AC002519.6, SUPT20HL2,
UBE2V2P3, KRT18P31, RP11-578F21.3, CLCN3, BLOC1S5, OR13Z1P, UGT1A2P, HSP90AB3P, PPP1R9A, SPAG16, SLC35G4, RALGAPA2, MTND2P12, RP11-956A19.1, KRT8P23, CTD-2258A20.3, PEX1, CHORDC2P, ANKRD26, KSR2, OR52L1, CLRN2, OR51F5P, MARK2P6, RP11-565H13.3,
ADAM20, RHBDD1, Z95704.3, AC002984.2, CTD-2207L17.1, HNRNPA3P10, EXOGP1, CCNG1P1, MTND4LP10, RP11-747H12.1, RP5-964H19.2, KCNQ5, RP5-901A4.5, TPM3P2, ZNF33A, OR10R3P, OR7E8P, AC018442.1, RALGAPA1P1, AMELX, OR51I1, KRTAP10-13P, RP11-340I6.5, RP6-218J18.2, RP11-472F14.4,
PNMA8A, RP11-1109M24.15, EEF1A1P22, RP11-995C19.2, SUMO2P17, DPY19L3, RP11-560A7.1, OR51H2P, BTN1A1, MTCO1P51, RP11-97N10.1, MYO5BP3, OR2A12, CNGA4, HTR3E, LGALS9DP, CH507-254M2.4, RP11-807H22.5, MED28P8, PTMAP5, PHF3, HSPA8P4, RP11-397E7.4, SUZ12P1, MTND1P11,
ABCA17P, KCNJ5, ARB2A, EEF1A1P15, AC092835.2, CICP11, SLC25A5P5, ZNF836, METTL5, SPDYE9, ATAD2B, RP11-510M2.4, AC017035.2, ZNF320, RP11-420H19.1, TPMT, C6orf118, RP11-548K12.2, ADCY10P1, RP11-419M24.5, AL023806.1, AZGP1P2, YBX1P7, IFNL4, CTD-2651B20.4,
NANOGP4, NDUFB4P11, RPF2P1, ZNF300P1, PTCRA, NCR1, ARL2BPP1, ICA1L, RP11-140K17.2, TRPM7, SH2D7, LRRC37A14P, FRRS1, RPLP1P13, OR8H1, KARS1P1, ADAM24P, NAB1, SRGAP2, RPS6P25, RP11-296P7.4, SLC25A16, AC096664.2, MIA3, ZNF84,
TRAPPC11, RABGAP1L, CH17-78J1.1, CTD-2521M24.4, MTND6P3, ZNF8, HNRNPA1P14, BCL2L10, MAN1A2, PECR, EEF1DP5, DENND6A, EEF1A1P29, DNAJC13, PRR23C, RBM11, ZNF502, DOK2, ZNF680, WFIKKN1, FOXI3, STAG1, GALNTL6, RP11-667M19.9, USP9X
